# endosome to lysosome transport (GO:0008333)

Organism: Caenorhabditis elegans
Source: WormEnrichr library GO Biological Process GeneRIF
Set type: genes linked to the term through PubMed papers that mention both

Genes (41):
- nhx-2 (Na(+)/H(+) exchanger protein 2)
- tbc-2 (PH domain-containing protein)
- arl-8 (ADP-ribosylation factor-like protein 8B)
- sad-1 (Serine/threonine kinase SAD-1)
- clic-1 (Clathrin light chain)
- mca-3 (Calcium-transporting ATPase)
- hgrs-1 (Hepatocyte growth factor-regulated tyrosine kinase substrate)
- vps-33.2 (Vacuolar protein sorting-associated protein 33B)
- rme-8 (J domain-containing protein)
- atg-9 (Autophagy-related protein 9)
- usp-46 (Ubiquitin carboxyl-terminal hydrolase 46)
- sid-5 (Systemic RNA interference defective protein 5)
- ccz-1 (Vacuolar fusion protein CCZ1 homolog)
- let-23 (Receptor tyrosine-protein kinase let-23;receptor protein-tyrosine kinase)
- chc-1 (putative clathrin heavy chain 1)
- rab-10 (Ras-related protein Rab-10)
- bec-1 (Beclin homolog)
- spe-39 (Spermatogenesis-defective protein 39)
- sma-6 (Serine/threonine-protein kinase receptor sma-6)
- sel-2 (Putative neurobeachin homolog)
- syd-2 (Liprin-alpha)
- klp-4 (Kinesin motor domain-containing protein)
- rab-7 (Ras-related protein Rab-7a)
- unc-60 (Actin-depolymerizing factor 2)
- pkd-2 (Polycystin-2)
- stam-1 (Signal transducing adapter molecule 1)
- mig-14 (Protein wntless homolog)
- lrk-1 (Leucine-rich repeat serine/threonine-protein kinase 1)
- sec-22 (Vesicle-trafficking protein SEC22b)
- sec-10 (Exocyst complex component 5)
- vps-29 (Vacuolar protein sorting-associated protein 29)
- vps-33.1 (Vacuolar protein sorting-associated protein 33A)
- lin-12 (lin-12/Notch intracellular domain)
- unc-16 (JNK-interacting protein)
- vps-18 (Vacuolar protein sorting-associated protein 18 homolog)
- sand-1 (Vacuolar fusion protein MON1 homolog)
- vps-51 (Vacuolar protein sorting-associated protein 51 homolog)
- glr-1 (Glutamate receptor 1)
- dab-1 (PID domain-containing protein)
- lov-1 (Location of vulva defective 1)
- pbo-1 (EF-hand domain-containing protein)
